# Pseudohermaphroditism

Organism: Homo sapiens
Source: Harmonizome dataset DisGeNET Gene-Disease Associations
Set type: disease
Association: gene-disease associations curated from genetic association studies
Measurement: genetic association by data aggregation from genome-wide association and other genetic association studies

Genes (15):
AKR1C1, AKR1C2, AKR1C3, AMH, AMHR2, CYP17A1, CYP19A1, GTF2A1L, HSD17B3, LHCGR, RSPO1, SRD5A2, STON1-GTF2A1L, TPH1, WT1

Link: https://www.disgenet.org/browser/0/1/0/C0033804
